Organism: Homo sapiens
Source: Harmonizome dataset GO Molecular Function Annotations 2025
Set type: molecular function
Association: gene-molecular function associations from curated gene annotations
Measurement: association by literature curation

Genes (10):
EXD2, EXO1, EXO5, ISG20, MEIOB, MGME1, PLD3, PLD4, POLE, POLGARF

Gene set: single-stranded DNA exodeoxyribonuclease activity
Catalysis of the sequential cleavage of mononucleotides from a free 5' or 3' terminus of a single-stranded DNA molecule. (Gene Ontology, GO_0008297)
Link: http://amigo.geneontology.org/amigo/term/GO:0008297
